RAB11FIP2 (Homo sapiens): relations recorded in curated interaction databases

RAB11FIP2 interacts with ACE2 (BioGRID) [PMID 34709727]; AK1 (IntAct/BioGRID) [PMID 26496610]; AP2A1 (BioGRID) [PMID 12364336]; ASAP1 (BioGRID) [PMID 18685082]; ATG16L1 (BioGRID) [PMID 37689310]; ATP6AP2 (IntAct/BioGRID) [PMID 26496610]; BAIAP2 (IntAct/BioGRID) [PMID 26496610]; CBY1 (IntAct/BioGRID) [PMID 27173435]; CCDC85A (BioGRID) [PMID 33961781]; CFTR (IntAct) [PMID 36012204]; CGN (IntAct/BioGRID) [PMID 27173435]; CLCN2 (IntAct/BioGRID) [PMID 26496610]; CXCR2 (BioGRID) [PMID 15004234]; DENND1A (IntAct/BioGRID) [PMID 27173435]; DLST (BioGRID) [PMID 30471866]; EEF1G (BioGRID) [PMID 30471866]; EHD1 (BioGRID) [PMID 16251358, 20329706]; EHD3 (BioGRID) [PMID 16251358]; EPS15 (BioGRID) [PMID 12364336]; FAM174C (BioGRID) [PMID 35271311]; FAM90A1 (IntAct/BioGRID) [PMID 32296183]; FBXO17 (IntAct/BioGRID) [PMID 32296183]; FKBP6 (IntAct/BioGRID) [PMID 32296183]; GIGYF1 (IntAct/BioGRID) [PMID 27173435]; GJB2 (IntAct/BioGRID) [PMID 26496610].
RAB11FIP2 interacts with GPAT3 (BioGRID) [PMID 35271311]; H3-4 (IntAct/BioGRID) [PMID 30021884]; HSF2BP (IntAct/BioGRID) [PMID 32296183]; IFITM3 (BioGRID) [PMID 34709727]; INPP5E (IntAct/BioGRID) [PMID 27173435]; ITSN1 (BioGRID) [PMID 22558309]; JAK3 (IntAct/BioGRID) [PMID 26496610]; KANK2 (IntAct/BioGRID) [PMID 32296183]; KCNK3 (IntAct) [PMID 36012204]; KCTD3 (IntAct/BioGRID) [PMID 27173435]; KIF13B (IntAct/BioGRID) [PMID 27173435]; KIF21A (IntAct/BioGRID) [PMID 26496610]; KIF7 (IntAct/BioGRID) [PMID 26496610]; KLC1 (IntAct/BioGRID) [PMID 26496610]; KSR1 (IntAct/BioGRID) [PMID 27173435]; LAMP2 (BioGRID) [PMID 34079125]; LAMP3 (BioGRID) [PMID 34079125]; LRFN1 (IntAct/BioGRID) [PMID 27173435]; LRRK2 (IntAct/BioGRID) [PMID 24510904]; MARK2 (BioGRID) [PMID 16775013]; MAST3 (IntAct/BioGRID) [PMID 27173435]; MCM3 (BioGRID) [PMID 30471866]; MKNK2 (IntAct/BioGRID) [PMID 26496610]; MYO5B (BioGRID) [PMID 12393859, 16473632]; NCL (BioGRID) [PMID 35271311].
RAB11FIP2 interacts with OGT (BioGRID) [PMID 32994395]; PGK1 (BioGRID) [PMID 30471866]; PIBF1 (BioGRID) [PMID 32296183]; PPIB (IntAct/BioGRID) [PMID 30021884]; PPM1H (IntAct/BioGRID) [PMID 27173435]; RAB11A (IntAct/DIP/BioGRID) [PMID 11481332, 11495908, 11994279, 16473632, 16734419, 16905101 and 12 more]; RAB11B (IntAct/BioGRID) [PMID 11495908, 26186194, 28514442, 32296183, 33961781, 35271311]; RAB11FIP1 (BioGRID) [PMID 12364336]; RAB11FIP4 (BioGRID) [PMID 12470645]; RAB11FIP5 (BioGRID) [PMID 12364336]; RAB25 (IntAct/BioGRID) [PMID 11481332, 11495908, 32296183, 37232246]; REPS1 (BioGRID) [PMID 12364336]; RFFL (BioGRID) [PMID 30659120]; RHOB (BioGRID) [PMID 34079125]; RTKN (IntAct/BioGRID) [PMID 27173435]; S100P (BioGRID) [PMID 33961781]; SFN (IntAct) [PMID 36931259]; SH3PXD2A (IntAct/BioGRID) [PMID 27173435]; SRGAP2 (IntAct/BioGRID) [PMID 27173435]; STX7 (BioGRID) [PMID 34079125]; WDR26 (BioGRID) [PMID 30471866]; YWHAB (IntAct/BioGRID) [PMID 24255178, 28514442, 33961781, 35271311, 36931259]; YWHAE (IntAct/BioGRID) [PMID 17979178, 32296183, 35271311, 36931259]; YWHAG (IntAct/BioGRID) [PMID 15324660, 17353931, 28514442, 33961781, 35271311, 36931259]; YWHAH (IntAct/BioGRID) [PMID 17979178, 28514442, 33961781, 35271311, 36931259].
RAB11FIP2 interacts with YWHAQ (IntAct/BioGRID) [PMID 35271311, 36931259]; YWHAZ (IntAct/BioGRID) [PMID 26496610, 28514442, 33961781, 35271311, 36931259]; ZBTB21 (IntAct/BioGRID) [PMID 27173435]; ZRANB1 (BioGRID) [PMID 35944360].
RAB11FIP2 is in a complex with MYO5B (CORUM) [PMID 12393859]; RAB11A (CORUM) [PMID 12393859].